Organism: Sus scrofa
Source: Gene Ontology annotations
Aspect: biological process
Evidence codes: IBA biological aspect of ancestor; IEA electronic annotation

Genes annotated directly (1):
- FAM110C (family with sequence similarity 110 member C): involved in, IBA; IEA

Further genes annotated to more specific terms (129):
- MARK4 (microtubule affinity regulating kinase 4)
- LIMA1 (LIM domain and actin binding 1)
- ARAP1 (ArfGAP with RhoGAP domain, ankyrin repeat and PH domain 1)
- SYNE2 (spectrin repeat containing nuclear envelope protein 2)
- IL5 (interleukin 5)
- RAB5A (RAB5A, member RAS oncogene family)
- RAB11FIP3 (RAB11 family interacting protein 3)
- RALA (RAS like proto-oncogene A)
- MCIDAS (multiciliate differentiation and DNA synthesis associated cell cycle protein)
- LUZP1 (leucine zipper protein 1)
- CDK10 (cyclin dependent kinase 10)
- DYNLT2B (dynein light chain Tctex-type 2B)
- DOCK11 (dedicator of cytokinesis 11)
- F2RL1 (F2R like trypsin receptor 1)
- MYO3B (myosin IIIB)
- KANK1 (KN motif and ankyrin repeat domains 1)
- ARPC2 (actin related protein 2/3 complex subunit 2)
- MIEN1 (migration and invasion enhancer 1)
- MSTN (myostatin)
- ATG3 (autophagy related 3)
- CCP110 (centriolar coiled-coil protein 110)
- SEPTIN9 (septin 9)
- KATNIP (katanin interacting protein)
- AVIL (advillin)
- WRAP73 (WD repeat containing, antisense to TP73)
- NRP1 (neuropilin 1)
- NEURL1 (neuralized E3 ubiquitin protein ligase 1)
- CNTROB (centrobin, centriole duplication and spindle assembly protein)
- RABEP2 (rabaptin, RAB GTPase binding effector protein 2)
- DMTN (dematin actin binding protein)
- PLEK2 (pleckstrin 2)
- FUZ (fuzzy planar cell polarity protein)
- ATG5 (autophagy related 5)
- TNF (tumor necrosis factor)
- STK26 (serine/threonine kinase 26)
- CEP97 (centrosomal protein 97)
- HAP1 (huntingtin associated protein 1)
- FMR1 (Fragile X messenger ribonucleoprotein 1)
- WAS (WASP actin nucleation promoting factor)
- ATP8B1 (ATPase phospholipid transporting 8B1)
- RABL3 (RAB, member of RAS oncogene family like 3)
- SDCCAG8 (SHH signaling and ciliogenesis regulator SDCCAG8)
- ZMYND10 (zinc finger MYND-type containing 10)
- TMEM216 (transmembrane protein 216)
- CCDC88A (coiled-coil domain containing 88A)
- EPHA2 (EPH receptor A2)
- RAPGEF2 (Rap guanine nucleotide exchange factor 2)
- EVL (Enah/Vasp-like)
- TRIM32 (tripartite motif containing 32)
- TNIK (TRAF2 and NCK interacting kinase)
- CSF2 (colony stimulating factor 2)
- DCDC2 (doublecortin domain containing 2)
- CEP135 (centrosomal protein 135)
- KIF9 (kinesin family member 9)
- SH3YL1 (SH3 and SYLF domain containing 1)
- ODF2 (outer dense fiber of sperm tails 2)
- PPP1R35 (protein phosphatase 1 regulatory subunit 35)
- CDC42EP4 (CDC42 effector protein 4)
- SLIT2 (slit guidance ligand 2)
- PIK3R1 (phosphoinositide-3-kinase regulatory subunit 1)
- YAP1 (Yes1 associated transcriptional regulator)
- AKIRIN1 (akirin 1)
- MARCHF7 (membrane associated ring-CH-type finger 7)
- CYFIP1 (cytoplasmic FMR1 interacting protein 1)
- TBC1D7 (TBC1 domain family member 7)
- CDKL5 (cyclin dependent kinase like 5)
- ARF6 (ADP ribosylation factor 6)
- CDC42EP2 (CDC42 effector protein 2)
- TAPT1 (transmembrane anterior posterior transformation 1)
- PLEKHM1 (pleckstrin homology and RUN domain containing M1)
- C1H15orf62 (chromosome 1 C15orf62 homolog)
- MAPK15 (mitogen-activated protein kinase 15)
- WDR44 (WD repeat domain 44)
- HRG (histidine rich glycoprotein)
- KCTD10 (potassium channel tetramerization domain containing 10)
- CUL3 (cullin 3)
- TWF2 (twinfilin actin binding protein 2)
- MPHOSPH9 (M-phase phosphoprotein 9)
- NCKAP1 (NCK associated protein 1)
- GDI2 (GDP dissociation inhibitor 2)
- CDC42EP3 (CDC42 effector protein 3)
- CDC42EP5 (CDC42 effector protein 5)
- TACSTD2 (tumor associated calcium signal transducer 2)
- PLCE1 (phospholipase C epsilon 1)
- WNT1 (Wnt family member 1)
- SEPTIN7 (septin 7)
- ARF4 (ADP ribosylation factor 4)
- TSLIG3A (tRNA splicing ligase complex subunit 3A)
- EPS8L1 (EPS8 signaling adaptor L1)
- TESK1 (testis associated actin remodelling kinase 1)
- CEP120 (centrosomal protein 120)
- FER (FER tyrosine kinase)
- CDC42EP1 (CDC42 effector protein 1)
- GPM6A (glycoprotein M6A)
- PODXL (podocalyxin like)
- RAB17 (RAB17, member RAS oncogene family)
- KIF24 (kinesin family member 24)
- LIMK2 (LIM domain kinase 2)
- HCK (HCK proto-oncogene, Src family tyrosine kinase)
- RBX1 (ring-box 1)
- ARHGAP35 (Rho GTPase activating protein 35)
- EPS8 (EGFR pathway substrate 8, signaling adaptor)
- DYNC2LI1 (dynein cytoplasmic 2 light intermediate chain 1)
- TBC1D30 (TBC1 domain family member 30)
- RAP2A (RAP2A, member of RAS oncogene family)
- TRPM2 (transient receptor potential cation channel subfamily M member 2)
- EPS8L2 (EPS8 signaling adaptor L2)
- SAXO1 (stabilizer of axonemal microtubules 1)
- RAB11A (RAB11A, member RAS oncogene family)
- IFT88 (intraflagellar transport 88)
- ODF2L (outer dense fiber of sperm tails 2 like)
- A0A5G2R996
- CDC42 (cell division cycle 42)
- ARHGAP24 (Rho GTPase activating protein 24)
- CROCC (ciliary rootlet coiled-coil, rootletin)
- RAPGEF6 (Rap guanine nucleotide exchange factor 6)
- ODAD3 (outer dynein arm docking complex subunit 3)
- STAP1 (signal transducing adaptor family member 1)
- P2RX7 (purinergic receptor P2X 7)
- BRK1 (BRICK1 subunit of SCAR/WAVE actin nucleating complex)
- WASF2 (WASP family member 2)
- RHOA (ras homolog family member A)
- ABITRAM (actin binding transcription modulator)
- RAC2 (Rac family small GTPase 2)
- MYO10 (myosin X)
- PALM (paralemmin)
- IFT20 (intraflagellar transport 20)
- MNS1 (meiosis specific nuclear structural 1)
- RAP1GAP (RAP1 GTPase activating protein)

GO term: regulation of cell projection assembly
Any process that modulates the rate, frequency, or extent of cell projection assembly.
Identifier: GO:0060491
Parent terms: is a regulation of cell projection organization; is a regulation of cellular component biogenesis
Regulates: regulates cell projection assembly
Child terms with annotated genes: regulation of plasma membrane bounded cell projection assembly (129)
